Disease: toxoplasmosis
Species: Homo sapiens
Database: Rat Genome Database disease ontology annotations
Description: A coccidiosis that has material basis in protozoan Toxoplasma gondii. The parasite effects most genera of warm-blooded animals, including humans, but the primary host is the felid (cat) family. Animals are infected by eating infected meat, by ingestion of feces of a cat that has itself recently been infected, or transmission_by mother to fetus. The symptoms include bilateral, nontender cervical or axillary lymphadenopathy, fever, malaise, myalgia, hepatosplenomegaly, anemia and leukopenia.
Identifier: DOID:9965
Synonyms: disseminated toxoplasmosis; Toxoplasma gondii infection; Toxoplasma gondii infections; toxoplasmoses
Parent terms: is a coccidiosis
Child terms with annotated genes: congenital toxoplasmosis (1); Cerebral Toxoplasmosis (1); Ocular Toxoplasmosis (6); Animal Toxoplasmosis (15)
Evidence codes: IMP mutant phenotype; ISO sequence orthology

Genes annotated directly (4):
- BAX (BCL2 associated X, apoptosis regulator): ISO PMID:24812878
- IL27 (interleukin 27): ISO PMID:22981537 | susceptibility, ISO PMID:31548322
- NFKBIA (NFKB inhibitor alpha): exacerbates, IMP PMID:12626571
- UCP2 (uncoupling protein 2): susceptibility, ISO PMID:11101840

Further genes annotated to more specific terms (21):
ANXA1, CCL5, CCR2, FOXP3, HLA-DQA1, HSPD1, IDO1, IL10, IL17A, IL21, IL23A, IL2RB, IL6, KIR3DS1, LDLR, MIR146A, NFKB1, NOD2, NR4A2, RORC, STING1
